Organism: Homo sapiens
Source: Probes & Drugs

Targets (10):
- NR1I2 (nuclear receptor subfamily 1 group I member 2): partial agonist
- PPARG (peroxisome proliferator activated receptor gamma): agonist; biochemical pActivity 4.18; cellular pActivity 4.24
- RXRB (retinoid X receptor beta): agonist
- RXRA (retinoid X receptor alpha): agonist
- FABP2 (fatty acid binding protein 2): biochemical pActivity 4.48
- RXRG (retinoid X receptor gamma): agonist
- FABP1 (fatty acid binding protein 1): biochemical pActivity 4.35
- PPARA (peroxisome proliferator activated receptor alpha): agonist; biochemical pActivity 4.3; cellular pActivity 4.46
- PPARD (peroxisome proliferator activated receptor delta): agonist; biochemical pActivity 4.64; cellular pActivity 4.58
- ALDH1A1 (aldehyde dehydrogenase 1 family member A1): biochemical pActivity 4.4

Compound: BEZAFIBRATE
